very long chain acyl-CoA dehydrogenase deficiency
Danio rerio, Alliance of Genome Resources disease annotations

A lipid metabolism disorder that is characterized by deficiency of the enzyme very long chain acyl-CoA dehydrogenase that results in the inability to convert very long chain fatty acids.

Identifier: DOID:0080155
Synonyms: ACADVL; ACADVLD; ACADVL-RELATED DISORDER; deficiency of very long-chain Acyl-CoA dehydrogenase; very long-chain Acyl Coenzyme A dehydrogenase deficiency; VLCAD-C
Parent terms: is a muscular disease; is a lipid metabolism disorder; is a mitochondrial metabolism disease
Evidence codes: IEA electronic annotation

Associated genes (2):
- acadl (acyl-CoA dehydrogenase long chain): implicated via orthology, IEA based on Acadl (Mmu)
- acadvl (acyl-CoA dehydrogenase very long chain): implicated via orthology, IEA based on ACADVL (Hsa), Acadvl (Mmu)
